Set: MP:0005239 abnormal Bruch membrane morphology
Species: Mus musculus
Database: Enrichr library MGI Mammalian Phenotype 2017
Set type: genes associated with a phenotype

Genes (9):
- Abcc6 (ATP-binding cassette, sub-family C member 6)
- Ldlr (low density lipoprotein receptor)
- C1qtnf5 (C1q and tumor necrosis factor related protein 5)
- Timp3 (tissue inhibitor of metalloproteinase 3)
- Ccr2 (C-C motif chemokine receptor 2)
- CCL13
- Cfh (complement component factor h)
- Apoe (apolipoprotein E)
- Efemp1 (epidermal growth factor-containing fibulin-like extracellular matrix protein 1)
